Organism: Homo sapiens
Source: ChEA3 tissue library, skin
Content: genes co-expressed with the factor in samples of this tissue

Co-expressed genes (300):
FOS, CSNK1A1, LILRA2, CYP3A43, RUNX1T1, PPP1CB, TBL1XR1, AC063976.7, RPL3P1, MYT1L, FNIP1, RAP2B, FOSB, FTLP3, DPYSL2, CHP1, BICC1, RP11-553P9.1, CIROZ, AC006386.1, AC012005.1, SEC22B, NOS2P3, SAR1A, PTEN,
RP11-9D8.1, EEF1A1P8, RP11-288E14.2, ARID5B, MPIG6B, TOB1, RP11-111F16.2, STRC, TMC7, SCN3B, BCL2L15, FRRS1L, KCNA7, NCMAP, TCF23, PTCHD1, RP11-229P13.2, RP11-566K19.12, TMPRSS11BNL, AC110926.4, RPS16P9, CSTL1, CFAP97D1, FTLP2, C6orf62,
KLHL26, LYL1, RP11-153I24.5, NLRP12, ADRA1A, PRXL2C, CTC-543D15.1, NR1I3, BOLL, RP11-490K7.1, TLK1, EEF1A1P14, PSPN, SKP1, MTND4P30, POU5F1B, ZNF385C, ZDHHC8BP, IAPP, IAH1, CTRC, TSPYL1, LUM, EEF1GP1, SIGLEC11,
CCDC198, GPR37L1, RP11-439L8.2, FUT1, SVOP, EEF1A1P2, RPL21P7, RP11-208P4.1, FCAR, CCDC62, IFITM2, OR51E2, RPS6P20, FKBP1C, SLC26A8, EXOC3L2, CYP17A1, VSIG1, OTUD6A, TTC39C, RP11-362F19.2, DGKB, POLN, PRR27, ACOXL,
YWHAQP5, EEF1A1P28, CEACAM22P, HAMP, UBE2B, AP006285.1, AP006285.2, TMSB4XP4, RBM7, RP11-804M7.1, NPM1P33, RP5-1000K24.2, SYPL1, FUT6, ATP1A4, SEPTIN14, CRTAM, KBTBD12, EEF1A1P38, MARCKS, CYP8B1, CTD-2542C24.2, CTD-2063L20.1, RP11-74M13.4, MORF4L1,
CCDC158, PDCD6IPP2, AC016712.1, AC079834.1, CD300LG, AC018738.2, ACTG1P11, ACTG1P2, C1orf167, FFAR4, WBP2NL, RP11-64K7.1, TERB1, RPH3AL, PDXDC2P, ZKSCAN3, RP11-267J23.1, DMBT1L1, GLRA3, SRP14, MEIS1, RP11-809N15.3, CRX, RP11-466F5.6, LINC03042,
BEND2, KCNK3, RP11-169L17.3, CNBD2, SLC52A1, AGBL4, AQP6, ANKRD62, ATP1B4, MISO1, EEF1A1P22, CTTN, AC005176.2, UNGP1, RP11-169K16.8, OTOA, ZNF835, KCNJ5, KCTD19, RPL7P47, PHKG1, AGXT, RPL3P3, PLEKHD1, EEF1A1P36,
ERO1A, SLC36A2, MIER1, TMEM191C, ZIM3, Z97634.3, EEF1A1P29, TLR10, RP11-85G20.2, CAGE1, GP2, ATP6V0D2, RPL7P6, NBPF17P, SCN11A, SLC28A2, MDS2, ABHD1, RP11-69L16.5, MKRN9P, NPFFR1, CYP1A2, SCN1A, EEF1A1P25, SIGLEC8,
STRN3, RSPH10B2, ABCC6, MEFV, TMEM78, CAPZA1, ZNF665, FTL, LRRD1, RP13-130D24.1, PCDHGA8, CTD-2158P22.1, RP4-725G10.3, FTLP5, TMEM14A, MARCKSL1P2, AC019109.1, FAM153CP, ZNF556, TTC16, ADGRG2, MIDEAS, RHBG, HSD17B13, RP11-481K9.4,
RPS3AP49, WNT9B, TBX6, ZNF969P, PCNP, CDC20B, WASHC2EP, ONECUT3, FCRL2, PDE4C, RAB33B, WDR31, HCAR1, ANXA2P3, SPIB, SRSF6, MT-CYB, PABPC1P11, RP11-124D2.7, ZNF843, NDUFV2P1, RPL3P5, LA16C-431H6.6, EEF1A1P34, DEDD,
ASB18, FAM114A1, DEPDC4, LGSN, HSPB3, PRR19, KLB, MOBP, RP11-134K1.2, COX6B2, HMGB1P39, ANXA2P2, GAPDHP65, AC156455.2, ACBD7, CLEC4C, CRYZL1, AK9, MTFMT, TMEM213, WEE1, CACUL1, PCDH11Y, ADGRD2, AC010886.2,
SMIM31, MYL10, SEC14L4, C5AR2, GOLGA6L22, SLC22A11, IZUMO1, RP5-988G15.1, KCNE1, C2CD4A, SLC13A5, NUDCD2, HAP1, KCNC2, RP11-44F14.1, CTB-134H23.3, PTGES3L, TPTE2P2, RP11-483G21.3, SYNPO2L, ARL11, ZNF2, RP11-113D6.10, PMCHL1, F2RL3

Transcription factor: EGR1 (early growth response 1)
